portal vein thrombosis
Homo sapiens, Rat Genome Database disease ontology annotations

A hepatic vascular disease that is characterized by a blood clot that forms within the hepatic portal vein.

Identifier: DOID:11695
Parent terms: is a hepatic vascular disease; is a Venous Thrombosis
Evidence codes: IAGP association of genotype and phenotype; IEP expression pattern

Genes annotated directly (7):
- TTN (titin): IAGP from ClinVar PMID:23975875
- MTHFR (methylenetetrahydrofolate reductase): susceptibility, IAGP PMID:25987440; IAGP PMID:27221722
- F2 (coagulation factor II, thrombin): severity, IEP PMID:28465646
- IGF1R (insulin like growth factor 1 receptor): susceptibility, IAGP PMID:24758241
- THBD (thrombomodulin): IAGP from ClinVar PMID:25741868
- SERPINE1 (serpin family E member 1): susceptibility, IAGP PMID:25987440
- PROC (protein C, inactivator of coagulation factors Va and VIIIa): IAGP from ClinVar PMID:25741868
